Increased Red Blood Cell Distribution Width MP:0010067
Mus musculus, Enrichr library MGI Mammalian Phenotype Level 4 2024

Set type: genes associated with a phenotype
Resource: http://www.informatics.jax.org/

Genes (193):
Abcb4, Abcg8, Abi3bp, Adgrf5, Adipor1, Ahsp, Antxr2, Ap4e1, Apbb1ip, Arhgef15, Arpc1b, Art4, Atp4a, Atp5f1e, Btf3, C1ORF21, C2cd4b, Cand2, Cap2, Cavin3, Cdk12, Chst10, Ckb, Clcnka, Cldn18,
Cnot7, Cog6, Col26a1, Col4a5, Commd9, Cpox, Crlf3, Cxcl13, Cxcr2, Dbn1, Dcun1d3, Ddx55, Disc1, Dmd, Dus2, Dync1li1, Elmo1, Elmod1, Elovl6, Emc8, Entpd6, Eps8l1, Fbrsl1, Fbxo11, Fbxo7,
Fcho2, Fcrla, Fech, Fer, Fgb, Fgd5, FTL, Gak, Galnt18, Gfpt2, Gigyf2, Gna11, Gnptg, Gpc1, Grin3b, Hagh, Hbb, Herc1, Hmox2, Hook2, Hycc1, Ift80, Il20ra, Il6ra, Irag1,
Ireb2, Irgm1, Izumo1r, Kat2b, Kcna2, Kcne2, Kcnk13, Kcnn1, Kcnn4, Khsrp, Klf13, Klf14, Klf3, Klk5, Leprot, Lepr, Lpin2, Lrrk1, Ltn1, Lyn, Lztr1, Man2a1, Map3k1, Med23, Mfsd1,
Mir144, Mir451a, Mki67, Mpzl2, Mtmr1, Myct1, Myh7b, Nalcn, Natd1, Drg1, Nelfa, Nexmif, Notch3, Nrsn2, Nt5c3, Oprl1, Id3, Osbpl8, Paip1, Pdcd7, Pdgfc, Pdzd8, Plag1, Ppia, Ppp1r15a,
Ppp3r2, Prkaa1, Prkab1, Prkag1, Prkg1, Prxl2b, Ptgis, Rab2a, Rap1gap, Rapgef4, Rasa3, Rit1, Rnf10, Rpl32, Rreb1, Rtn4rl2, Runx1, Sbf1, Sbno1, Sdc4, Sgsm1, Sik3, Slc1a4, Gda, Slc29a3,
Slc51b, SLCO1B1, Smoc1, Snrnp40, Spice1, Spred2, Spz1, STRA6LP, Stx5a, Syt9, Tagln2, Tal1, Tceal9, Tcf7l2, Tcim, Tdp1, Tex261, Tfap4, Tfrc, Timm8a1, Tkt, Tmem11, Tmem97, Tmprss6, Tnip1,
Tnks, Trappc9, Trim16, Ttc28, Ulk1, Ush1c, Usp22, Usp32, Vil1, Vps13c, Vps33a, Wars1, Wdr11, Xpo7, Xrcc5, Zfp445, Zfp474, Zfpm1
